Organism: Canis lupus familiaris
Source: Gene Ontology annotations
Aspect: molecular function
Evidence codes: IBA biological aspect of ancestor; IEA electronic annotation; ISS sequence or structural similarity

Genes annotated directly (2):
- LOC119874625 (prolactin-inducible protein homolog): enables, IBA; IEA
- REN (renin): enables, IEA; IBA; ISS

Genes annotated directly: enables, IEA; IBA (13):
- A0A8I3RW70
- BACE2 (beta-secretase 2)
- CTSD (cathepsin D)
- CTSE (cathepsin E)
- CYM (chymosin)
- DDI1 (DNA damage inducible 1 homolog 1)
- LOC483802 (pepsin F-like)
- NAPSA (napsin A aspartic peptidase)
- NRIP2 (nuclear receptor interacting protein 2)
- NRIP3 (nuclear receptor interacting protein 3)
- PGA (pepsinogen 5, group I (pepsinogen A))
- PGB1 (pepsinogen B1)
- PGB2 (pepsinogen B2)

Genes annotated directly: enables, IEA (7):
SPPL2C, DDI2, PSEN2, PSEN1, CASP3, CASP7, BACE1

Further genes annotated to more specific terms (5):
HM13, NCSTN, SPPL2A, SPPL2B, SPPL3

GO term: aspartic-type endopeptidase activity
Catalysis of the hydrolysis of internal, alpha-peptide bonds in a polypeptide chain by a mechanism in which a water molecule bound by the side chains of aspartic residues at the active center acts as a nucleophile.
Identifier: GO:0004190
Synonyms: aspartic endopeptidase activity
Parent terms: is a endopeptidase activity; is a aspartic-type peptidase activity
Child terms with annotated genes: aspartic endopeptidase activity, intramembrane cleaving (8)
